cellular response to vascular endothelial growth factor stimulus (GO:0035924)
Homo sapiens, miEAA, GO Annotations mature

microRNAs (5):
hsa-miR-196a-5p, hsa-miR-20a-5p, hsa-miR-23a-3p, hsa-miR-27a-3p, hsa-miR-27b-3p
